Gene set: network-forming collagen trimer
Species: Homo sapiens
Database: Harmonizome dataset COMPARTMENTS Text-mining Protein Localization Evidence Scores
Description: A collagen trimer that forms networks. (Gene Ontology, GO_0098642)
Set type: cellular component
Association: protein-cellular component associations from automated text-mining of biomedical literature
Measurement: association by text-mining

Genes (240):
FN1, NID1, TNC, TGFB1, CD44, COL10A1, NID2, ACAN, SOX9, COL8A1, IHH, COL4A1, COL8A2, MMP2, SEBOX, MMP9, LRRC17, COL4A3, COL4A5, COL4A4, ALPL, ALPG, ALPP, SPP1, COL4A2,
TIMP1, DCN, MMP13, COL2A1, THY1, TGFB3, TIMP2, MMP1, RUNX2, LSAMP, LAMB2, BMP7, CD34, FGF2, ZNF627, PTHLH, CCN2, ITM2A, H2BC15, MMP3, F8, FGF7, ITGA5, ITGB1, TGFB2,
UBL7, BGN, CHST6, VWF, NPR2, BMP6, PLG, ALB, BMP2, BGLAP, SDC2, ITGA6, C1QC, TJP1, SOX5, ITGA2, ITM2C, IGF1, VCAN, FGFR3, COL4A6, PTH, UBIAD1, SOX6, KRT15,
ACE, PCNA, COMP, PLAT, VSX1, B3GALT6, SPARC, ITGA1, KRT12, SERPINH1, B3GAT1, LAMC1, ITGA4, CCN3, FANCB, FGF1, CD68, HBA1, COL14A1, ADAMTS5, HBA2, PLAU, COL1A1, TINAGL1, EFNA3,
IGBP1, FBXL20, VEGFA, SLC2A1, PRG4, LAMA2, CILP, IVL, EDA, SRY, MATN1, FMOD, SMAD2, MUSTN1, LAMC2, KDR, VCL, EMCN, THBS1, ADAMTS3, IL6, VCAM1, CLDN1, FRK, CLDN7,
GSPT1, B3GLCT, MYOF, TNFAIP6, MPV17, NPPC, TIMP3, RENBP, PLA2G5, KLK14, BMP4, LAMA3, NOG, ITGB3, ICAM1, AKR1B1, CDH2, KRT17, LAMA5, MAFB, TNF, ITGA7, GDF10, COL5A2, MYOC,
FGF9, CBLN1, PDGFA, KERA, HBEGF, MFAP2, CNTN1, GOT1, MMP14, MCRIP2, IL1B, HOXB2, MMP28, KRT14, HCCAT5, COL13A1, SERPINE1, COL12A1, KRT3, TGFBI, MMP7, CDH1, ETV5, CCL11, RBP2,
CD79A, NCAM1, CTSD, EMX2, DDR2, OTOL1, GIPR, TYMP, EFS, FLG, CYP19A1, DSG3, PLA2R1, KRT8, ACTG1, PTH1R, ADAMTS4, FOXA3, FGF23, PLA2G2A, IBSP, MIA, CNMD, EXT2, IGFBP5,
PTCH1, MEF2C, HYAL1, GDF5, C1QTNF5, SLC20A2, SMAD7, FZD7, CRYAB, KLF10, ITM2B, LOX, MATN3, SP3, EXT1, SCIN, GLI1, MC3R, ADCY9, WNT7A, CPN1, INS, KCNAB2, FRZB, ADAM12,
RARA, PGM5, CDKN1B, LGALS3, CTBS, DPT, MIB1, LUM, GOT2, SEMA5A, GGT2P, NGFR, CSN1S1, HSPG2, KRT4
